pre-miRNA binding
Homo sapiens, Harmonizome dataset GO Molecular Function Annotations 2023

Interacting selectively and non-covalently with a precursor microRNA (pre-miRNA) transcript, a stem-loop-containing precursor of microRNA. (Gene Ontology, GO_0070883)

Link: http://amigo.geneontology.org/amigo/term/GO:0070883
Set type: molecular function
Association: gene-molecular function associations from curated gene annotations
Measurement: association by literature curation

Genes (9):
BCDIN3D, DICER1, XPO5, DHX36, PRKRA, LIN28A, TRUB1, TARBP2, RAN
